GO term: positive regulation of macrophage activation
Species: Xenopus tropicalis
Database: Gene Ontology annotations
Description: Any process that stimulates, induces or increases the rate of macrophage activation.
Identifier: GO:0043032
Synonyms: positive regulation of macrophage polarization; up regulation of macrophage activation; up-regulation of macrophage activation; upregulation of macrophage activation
Parent terms: is a positive regulation of leukocyte activation; is a regulation of macrophage activation
Regulates: positively regulates macrophage activation
Aspect: biological process
Evidence codes: IBA biological aspect of ancestor

Genes annotated directly (1):
- kars1 (lysyl-tRNA synthetase 1): involved in, IBA
